# phosphatidylinositol biosynthetic process

Organism: Candida albicans SC5314
Source: Gene Ontology annotations
Aspect: biological process
Evidence codes: IBA biological aspect of ancestor

The chemical reactions and pathways resulting in the formation of phosphatidylinositol, any glycophospholipid in which the sn-glycerol 3-phosphate residue is esterified to the 1-hydroxyl group of 1D-myo-inositol.

Genes annotated directly (2):
- CAALFM_CR08430WA (uncharacterized protein): involved in, IBA
- PIS1: involved in, IBA

Identifier: GO:0006661
Synonyms: phosphatidylinositol anabolism; phosphatidylinositol biosynthesis; phosphatidylinositol formation; phosphatidylinositol synthesis; phosphoinositide biosynthesis; phosphoinositide biosynthetic process
Parent terms: is a glycerophospholipid biosynthetic process; is a phosphatidylinositol metabolic process
